# rigid spine muscular dystrophy 1

Organism: Homo sapiens
Source: Alliance of Genome Resources disease annotations
Evidence codes: IAGP association of genotype and phenotype; IEA electronic annotation

A congenital muscular dystrophy characterized by intrasarcoplasmic aggregates of desmin resulting in spinal rigidity, abnormal posture (limitation of neck and trunk flexure), progressive scoliosis of the spine, early marked cervico-axial muscle weakness with relatively preserved strength and function of the extremities and progressive respiratory insufficiency that has material basis in homozygous or compound heterozygous mutation in the SEPN1 gene on chromosome 1p36.

Associated genes (1):
- SELENON (selenoprotein N): implicated via orthology, IEA based on Selenon (Mmu) | implicated, IAGP PMID:11528383; IAGP

Identifier: DOID:0110633
Synonyms: classic MMD; classic multiminicore disease; classic multiminicore myopathy; CMYP3; congenital muscular dystrophy, merosin positive with early spine rigidity; congenital muscular dystrophy with rigid spine
Parent terms: is a congenital muscular dystrophy; is a autosomal recessive disease; is a scoliosis
